Organism: Mus musculus
Source: Mouse Genome Informatics, Mammalian Phenotype annotations of single-gene genotypes

Genes whose perturbation gives this phenotype (2):
- Fgf9 (fibroblast growth factor 9): Fgf9<tm1.2Zqch>/Fgf9<tm1.2Zqch> PMID:33959039
- Tfap2a (transcription factor AP-2, alpha): Tfap2a<tm1Will>/Tfap2a<tm2.1Will> PMID:25381013

Further genes annotated to more specific terms (168):
Adgra2, Alx1, am, Arhgap29, Arid5b, Arl6, bd, Bmp7, Bnc2, Bpnt2, Br, Cacna1s, Cask, Ccn2, Cdk13, Cdkn1c, Cdon, Chd7, Chrd, Chuk, Col2a1, Crebbp, Crk, Crkl, Csgalnact1,
Csrnp1, Ctnnbip1, cycsp, Cyp51, Dhcr7, Dhrs3, Dlg1, Dlx2, Dlx5, Dph1, E330023G01Rik, Ece1, Eda, Ednrb, Efnb1, Eh, Esrp1, Eya1, Eya4, Far, Fgf10, Fgf18, Fgfr1, Fgfr2, Fgfr3,
Fign, Flna, Foxc2, Foxf2, Foxn3, Fras1, Fst, Fuz, Gab1, Gad1, Gas1, Glg1, Gli2, Gli3, Golgb1, Grb2, Gsc, Gsk3b, Gskip, Hand2, Hhat, Hoxa2, Hoxa3, Hs2st1, Hyal2,
Ift172, Ift88, Inhba, Irf6, Itgav, Jag2, Jmjd6, Kat6a, Kcnj13, Kcnj2, Krt6a, Krt6b, Lhx8, Lmna, Loxl3, Luzp1, Memo1, Meox2, Mn1, Mnt, Msx1, Myh10, Nedd4, Nosip, Ntn1,
Osr2, Pak1ip1, Pax6, Pax9, Pbx1, Pdgfc, Pdgfra, Pds5a, Pds5b, Phc1, Pitx1, Pkdcc, Prdm16, Prickle1, Prrx1, Ptch1, Rad23b, Rcan2, Rfng, Ripk4, Ror2, Rspo2, Runx2, Ryk, Ryr1,
Sall3, Satb2, Schip1, Sfn, Sgpl1, Sh3pxd2a, sho, Shox2, Sim2, Sirt1, Six2, Skor2, Slc32a1, Snai2, Sostdc1, Sox2, Sox5, Sox9, Sp8, Specc1l, Spry2, srt, St14, Sumo1, Tbx1,
Tbx10, Tbx2, Tbx22, Tbx3, Tcof1, Tgfb2, Tgfb3, Tgfbr3, Tiparp, Tmem107, Trps1, Tshz1, Vax1, Wdr19, Wiz, Zeb1, Zfhx4, Zfp950

Phenotype: abnormal secondary palate morphology
any structural anomaly of the portion of the palate formed by the growth of the two palatine shelves medially and their mutual fusion in the midline
Identifier: MP:0013550
Synonyms: abnormal definitive palate morphology
Parent terms: is a abnormal palate morphology
Child terms with annotated genes: abnormal soft palate morphology (12); abnormal hard palate morphology (73); cleft secondary palate (135)
